# BIOCARTA_GSK3_PATHWAY

Organism: Homo sapiens
Source: MSigDB 2026.2.Hs, BioCarta pathways

Inactivation of Gsk3 by AKT causes accumulation of b-catenin in Alveolar Macrophages. Lipopolysaccharide. One of the key actions of AKT is to block apoptosis. AKT phosphorylation of NF-kB promotes the survival and activation of macrophages responding to LPS. Another substrate of AKT is the protein kinase Gsk3-beta. AKT phosphorylates and deactivates Gsk3-beta. Non-phosphorylated Gsk3-beta is active and phosphorylates beta-catenin, leading to its degradation in the ubiquitin dependent proteosome pathway. Stimulation by LPS causes the accumulation of beta-catenin in the nucleus and the activation of genes in concert with the transcription factor LEF1. This pathway is probably not restricted to alveolar pathway, but leads to the activation of beta-catenin dependent genes by LPS in other cells as well. Other pathways regulate this pathway also, such as the modulation of PI3 kinase activity by ceramide, and the inhibition of Gsk3-beta activity by the Wnt/frizzled/disheveled (DSH) pathway.

Members (20):
- AKT1 (AKT serine/threonine kinase 1)
- APC (APC regulator of Wnt signaling pathway)
- AXIN1 (axin 1)
- CCND1 (cyclin D1)
- CTNNB1 (catenin beta 1)
- DVL1 (dishevelled segment polarity protein 1)
- EIF2AK2 (eukaryotic translation initiation factor 2 alpha kinase 2)
- FZD1 (frizzled class receptor 1)
- GJA1 (gap junction protein alpha 1)
- GSK3B (glycogen synthase kinase 3 beta)
- LBP (lipopolysaccharide binding protein)
- LEF1 (lymphoid enhancer binding factor 1)
- MYD88 (MYD88 innate immune signal transduction adaptor)
- NFKB1 (nuclear factor kappa B subunit 1)
- PDPK1 (3-phosphoinositide dependent protein kinase 1)
- PIK3CA (phosphatidylinositol-4,5-bisphosphate 3-kinase catalytic subunit alpha)
- PIK3R1 (phosphoinositide-3-kinase regulatory subunit 1)
- PPP2CA (protein phosphatase 2 catalytic subunit alpha)
- RELA (RELA proto-oncogene, NF-kB subunit)
- WNT1 (Wnt family member 1)
